TLX1
Homo sapiens, Harmonizome dataset Pathway Commons Protein-Protein Interactions

T-cell leukemia homeobox 1. This gene encodes a nuclear transcription factor that belongs to the NK-linked or NK-like (NKL) subfamily of homeobox genes. The encoded protein is required for normal development of the spleen during embryogenesis. This protein is also involved in specification of neuronal cell fates. Ectopic expression of this gene due to chromosomal translocations is associated with certain T-cell acute lymphoblastic leukemias. Alternate splicing results in multiple transcript variants. [provided by RefSeq, Sep 2010] (NCBI Entrez Gene Database, 3195)

Link: http://www.ncbi.nlm.nih.gov/gene/3195
Set type: interacting protein
Association: protein-protein associations from low-throughput or high-throughput protein-protein interaction data
Measurement: association by data aggregation

Genes (13):
PBX3, PBX1, MEIS1, TLE1, ETS1, PPP2CA, PPP1CC, PPP1CB, PPP2CB, MEIS2, PBX2, PKNOX1, NFIC
